Organism: Xenopus tropicalis
Source: Alliance of Genome Resources disease annotations
Evidence codes: IEA electronic annotation

Associated genes (4):
- cdk14 (cyclin-dependent kinase 14): implicated via orthology, IEA based on PHO85 (Sce)
- cdk15 (cyclin-dependent kinase 15): implicated via orthology, IEA based on PHO85 (Sce)
- cdk18 (cyclin-dependent kinase 18): implicated via orthology, IEA based on PHO85 (Sce)
- cdk5 (cyclin-dependent kinase 5): implicated via orthology, IEA based on CDK5 (Hsa), PHO85 (Sce)

Disease: lissencephaly 7 with cerebellar hypoplasia
A lissencephaly characterized by lack of psychomotor development, facial dysmorphism, arthrogryposis, and early-onset intractable seizures resulting in death in infancy that has material basis in homozygous or compound heterozygous mutation in the CDK5 gene on chromosome 7q36.1.
Identifier: DOID:0112231
Synonyms: CDK5-RELATED CONDITION; LIS7
Parent terms: is a lissencephaly; is a autosomal recessive disease; is a cerebellar hypoplasia
